Organism: Rattus norvegicus
Source: Rat Genome Database disease ontology annotations
Evidence codes: ISO sequence orthology

Genes annotated directly (2):
- Nckap1 (NCK-associated protein 1): ISO from ClinVar PMID:25741868
- Nckap1l (NCK associated protein 1 like): ISO from OMIM; ISO from ClinVar PMID:25741868

Disease: immunodeficiency 72
A combined immunodeficiency characterized by onset in the first year of life of recurrent infections or systemic inflammation, increased susceptibility to bacterial and viral infections, development of atopy or allergies, hepatosplenomegaly, lymphoproliferation and variable immune cell abnormalities that has material basis in homozygous or compound heterozygous mutation in the NCKAP1L gene on chromosome 12q13.1-q13.2.
Identifier: DOID:0112015
Synonyms: IMD72; immunodeficiency 72 with autoinflammation; immunodeficiency 72 with autoinflammation and lymphoproliferation; NCKAP1L-RELATED CONDITION
Parent terms: is a autosomal recessive disease; is a combined immunodeficiency
